Organism: Caenorhabditis elegans
Source: Gene Ontology annotations
Aspect: molecular function
Evidence codes: IEA electronic annotation

Genes annotated directly (1):
- acdh-12: enables, IEA

GO term: long-chain fatty acyl-CoA dehydrogenase activity
Catalysis of the reaction: a long-chain 2,3-saturated fatty acyl-CoA + H+ + oxidized [electron-transfer flavoprotein] = a long-chain (2E)-enoyl-CoA + reduced [electron-transfer flavoprotein]. A long-chain fatty acid has an aliphatic tail containing 13 to 22 carbons.
Identifier: GO:0004466
Synonyms: long-chain-acyl-CoA dehydrogenase activity
Parent terms: is a acyl-CoA dehydrogenase activity
